Organism: Homo sapiens
Source: miEAA, NPInter precursor

microRNAs (2):
hsa-mir-6807 hsa-mir-222

microRNA set: FAU
